immunodeficiency 45
Xenopus tropicalis, Alliance of Genome Resources disease annotations

A primary immunodeficiency disease characterized by impaired control the replication of certain viruses and failure to develop an antiviral state in response to alpha-interferon or beta-interferon that has material basis in homozygous or compound heterozygous mutation in the IFNAR2 gene on chromosome 21q22.11.

Identifier: DOID:0111994
Synonyms: IMD45
Parent terms: is a autosomal recessive disease; is a primary immunodeficiency disease
Evidence codes: IEA electronic annotation

Associated genes (1):
- ifnar2.2 (interferon (alpha, beta and omega) receptor 2, gene 2): implicated via orthology, IEA based on IFNAR2 (Hsa)
